# reactive arthritis

Organism: Rattus norvegicus
Source: Rat Genome Database disease ontology annotations
Evidence codes: ISO sequence orthology

An arthritis that is an autoimmune disease which develops due to an infection located elsewhere in the body.

Genes annotated directly (5):
- Cyp1a1 (cytochrome P450, family 1, subfamily a, polypeptide 1): ISO PMID:14687717
- RT1-CE13 (RT1 class I, locus CE13): ISO PMID:8154628
- Sod2 (superoxide dismutase 2): ISO PMID:14687717
- Tap1 (transporter 1, ATP binding cassette subfamily B member): ISO PMID:7748224
- Tap2 (transporter 2, ATP binding cassette subfamily B member): ISO PMID:7748224

Identifier: DOID:6196
Synonyms: Fiessinger Leroy Reiter syndrome; post-bacterial arthropathy; postdysenteric arthropathy; Post Infectious Arthritis; Postinfectious Arthritis; Reiter's Disease
Parent terms: is a autoimmune disease of musculoskeletal system; is a spondyloarthropathy; is a primary immunodeficiency disease; is a septic arthritis
